vasculogenesis involved in coronary vascular morphogenesis
Rattus norvegicus, Gene Ontology annotations

The differentiation of endothelial cells from progenitor cells that contributes to blood vessel development in the heart, and the de novo formation of blood vessels and tubes.

Identifier: GO:0060979
Synonyms: coronary vasculogenesis; vasculogenesis involved in coronary blood vessel morphogenesis
Parent terms: is a vasculogenesis; part of coronary vasculature morphogenesis
Child terms with annotated genes: cell migration involved in coronary vasculogenesis (2)
Aspect: biological process
Evidence codes: IEA electronic annotation; ISO sequence orthology

Genes annotated directly (3):
- Notch1 (notch receptor 1): involved in, IEA; ISO
- Spred1 (sprouty-related, EVH1 domain containing 1): involved in, ISO
- Tgfbr3 (transforming growth factor beta receptor 3): involved in, ISO

Further genes annotated to more specific terms (2):
Mir1, Mir1a-1
